hereditary spastic paraplegia 74
Saccharomyces cerevisiae S288C, Alliance of Genome Resources disease annotations

A hereditary spastic paraplegia that has material basis in mutation in the IBA57 gene on chromosome 1q42.

Identifier: DOID:0110819
Synonyms: autosomal recessive spastic paraplegia 74; SPG74
Parent terms: is a autosomal recessive disease; is a hereditary spastic paraplegia
Evidence codes: IEA electronic annotation

Associated genes (1):
- IBA57 (Iba57p): implicated via orthology, IEA based on IBA57 (Hsa)
